# RASopathy

Organism: Rattus norvegicus
Source: Alliance of Genome Resources disease annotations
Evidence codes: IEA electronic annotation

A syndrome that has material basis in mutations in genes that alter the Ras subfamily and mitogen-activated protein kinases that control signal transduction.

Associated genes (12):
- Hrasl1 (HRas proto-oncogene, GTPase like 1): implicated via orthology, IEA based on let-60 (Cel)
- Rit1 (Ras-like without CAAX 1): implicated via orthology, IEA based on RIT1 (Hsa)
- Map2k1 (mitogen activated protein kinase kinase 1): implicated via orthology, IEA based on Dsor1 (Dme)
- Nras (NRAS proto-oncogene, GTPase): implicated via orthology, IEA based on let-60 (Cel)
- Rreb1 (ras responsive element binding protein 1): implicated via orthology, IEA based on Rreb1 (Mmu)
- Mapk1 (mitogen activated protein kinase 1): implicated via orthology, IEA based on MAPK1 (Hsa)
- Kras (KRAS proto-oncogene, GTPase): implicated via orthology, IEA based on let-60 (Cel)
- Rras2 (RAS related 2): implicated via orthology, IEA based on ras-1 (Cel)
- Shoc2 (SHOC2 leucine-rich repeat scaffold protein): implicated via orthology, IEA based on shoc2 (Dre)
- Hras (HRas proto-oncogene, GTPase): implicated via orthology, IEA based on let-60 (Cel)
- Rras (RAS related): implicated via orthology, IEA based on ras-1 (Cel)
- Map2k2 (mitogen activated protein kinase kinase 2): implicated via orthology, IEA based on Dsor1 (Dme)

Further genes annotated to more specific terms (31):
Bglap, Nme2, F11, Plg, Kat6b, Nf1, Sos1, Igf1, Serpine1, Nme2-ps1, Spred2, Raf1, Spred1, Lztr1, Smarcb1, Prune1, Braf, Ptpn11, Nf2, Vegfa, Ptpn6, Mras, Plat, Ppp1cb, Nme1,
Apaf1, Rasa2, Igfals, Sos2, Cbl, Coq6

Identifier: DOID:0080690
Synonyms: RAS/mitogen-activated protein kinase syndrome; RASopathies
Parent terms: is a syndrome
Child terms with annotated genes: Costello syndrome (4); cardiofaciocutaneous syndrome (4); Watson syndrome (1); Legius syndrome (1); Noonan syndrome-like disorder with loose anagen hair (2); neurofibromatosis-Noonan syndrome (1); Noonan syndrome with multiple lentigines (4); schwannomatosis (5); Noonan syndrome (29); neurofibromatosis (11)
